# negative regulation of adenylate cyclase activity (GO:0007194)

Organism: Mus musculus
Source: miEAA, GO Annotations indirect mature

microRNAs (56):
- mmu-miR-665-3p
- mmu-miR-804
- mmu-miR-329-3p
- mmu-miR-223-3p
- mmu-miR-34b-5p
- mmu-miR-15a-5p
- mmu-miR-381-3p
- mmu-miR-669m-5p
- mmu-miR-466n-5p
- mmu-miR-759
- mmu-miR-7023-3p
- mmu-miR-1894-3p
- mmu-miR-19b-3p
- mmu-miR-539-5p
- mmu-miR-3108-5p
- mmu-miR-297a-5p
- mmu-miR-495-3p
- mmu-miR-7068-3p
- mmu-miR-466m-5p
- mmu-miR-340-5p
- mmu-miR-362-3p
- mmu-miR-3082-5p
- mmu-miR-9-5p
- mmu-miR-764-3p
- mmu-miR-425-5p
- mmu-miR-5135
- mmu-miR-3089-5p
- mmu-miR-467f
- mmu-miR-466d-5p
- mmu-miR-599
- mmu-miR-7b-5p
- mmu-miR-592-5p
- mmu-miR-1192
- mmu-miR-539-3p
- mmu-miR-466k
- mmu-miR-1195
- mmu-miR-374b-5p
- mmu-miR-324-3p
- mmu-miR-669c-3p
- mmu-miR-466f-3p
- mmu-miR-1843b-5p
- mmu-miR-466l-5p
- mmu-miR-466h-5p
- mmu-miR-466q
- mmu-miR-669n
- mmu-miR-3065-5p
- mmu-miR-26a-5p
- mmu-miR-466j
- mmu-miR-7018-3p
- mmu-miR-139-5p
- mmu-miR-124-3p
- mmu-miR-382-5p
- mmu-miR-466i-5p
- mmu-miR-466i-3p
- mmu-miR-369-3p
- mmu-miR-669m-3p
